# spleen development

Organism: Rattus norvegicus
Source: Gene Ontology annotations
Aspect: biological process
Evidence codes: IEA electronic annotation; IEP expression pattern; IMP mutant phenotype; ISO sequence orthology; ISS sequence or structural similarity

The process whose specific outcome is the progression of the spleen over time, from its formation to the mature structure. The spleen is a large vascular lymphatic organ composed of white and red pulp, involved both in hemopoietic and immune system functions.

Genes annotated directly (11):
- Prkdc (protein kinase, DNA-activated, catalytic subunit): involved in, IMP PMID:22981234
- Fadd (Fas associated via death domain): involved in, ISS; IEA; ISO
- Tcf21 (transcription factor 21): involved in, ISS; IEA; ISO
- Psmb9 (proteasome 20S subunit beta 9): involved in, IEP PMID:24707720
- Rc3h2 (ring finger and CCCH-type domains 2): acts upstream of or within, ISO | involved in, IEA
- Nr1h3 (nuclear receptor subfamily 1, group H, member 3): involved in, IEP PMID:17341476
- Nfkbiz (NFKB inhibitor zeta): involved in, IEA; ISO
- Bap1 (BRCA1 associated deubiquitinase 1): involved in, IEA; ISO
- Nkx2-5 (NK2 homeobox 5): acts upstream of or within, ISO | involved in, ISS; ISO
- Ripk3 (receptor-interacting serine-threonine kinase 3): involved in, ISS; ISO
- Rc3h1 (ring finger and CCCH-type domains 1): acts upstream of or within, ISO | involved in, IEA

Genes annotated directly: acts upstream of or within, ISO (37):
- Abl1 (ABL proto-oncogene 1, non-receptor tyrosine kinase)
- Barx1 (BARX homeobox 1)
- Bcl2 (BCL2, apoptosis regulator)
- Bcl2l11 (Bcl2-like 11)
- Bcl3 (BCL3, transcription coactivator)
- Cacnb4 (calcium voltage-gated channel auxiliary subunit beta 4)
- Cdkn2b (cyclin-dependent kinase inhibitor 2B)
- Cfc1 (cryptic, EGF-CFC family member 1)
- Coa5 (cytochrome C oxidase assembly factor 5)
- Ctc1 (CST telomere replication complex component 1)
- Dicer1 (dicer 1 ribonuclease III)
- Epb42 (erythrocyte membrane protein band 4.2)
- Fas (Fas cell surface death receptor)
- Fgf10 (fibroblast growth factor 10)
- Flt3 (Fms related receptor tyrosine kinase 3)
- Flvcr1 (FLVCR choline and heme transporter 1)
- Hoxb4 (homeo box B4)
- Jarid2 (jumonji and AT-rich interaction domain containing 2)
- Kmt2a (lysine methyltransferase 2A)
- Lipa (lipase A, lysosomal acid type)
- Mims2 (mitochondrial inner membrane scaffold 2)
- Myb (MYB proto-oncogene, transcription factor)
- Nfkb2 (nuclear factor kappa B subunit 2)
- Nkx2-3 (NK2 homeobox 3)
- Nkx3-2 (NK3 homeobox 2)
- Onecut1 (one cut homeobox 1)
- Pbx1 (PBX homeobox 1)
- Pkn1 (protein kinase N1)
- Polb (DNA polymerase beta)
- Ppp2r3c (protein phosphatase 2, regulatory subunit B'', gamma)
- Rbm15 (RNA binding motif protein 15)
- Rcbtb2 (RCC1 and BTB domain containing protein 2)
- Samd9l (sterile alpha motif domain containing 9 like)
- Sco1 (synthesis of cytochrome C oxidase 1)
- Slc40a1 (solute carrier family 40 member 1)
- Tet2 (tet methylcytosine dioxygenase 2)
- Tlx1 (T-cell leukemia, homeobox 1)

Genes annotated directly: involved in, ISO (7):
Ahr, Cdh17, Cited2, Adam17, Traf3ip2, Pitx2, Pcid2

Identifier: GO:0048536
Parent terms: is a hematopoietic or lymphoid organ development
Child terms with annotated genes: spleen trabecula formation (1)
